# NSMCE4A

Organism: Homo sapiens
Source: miEAA, NPInter mature

microRNAs (45):
hsa-miR-214-5p, hsa-miR-423-5p, hsa-miR-3184-3p, hsa-miR-33a-3p, hsa-miR-33b-3p, hsa-miR-6088, hsa-miR-708-3p, hsa-miR-378e, hsa-miR-376b-3p, hsa-miR-18a-3p, hsa-miR-519d-3p, hsa-miR-376a-3p, hsa-miR-488-3p, hsa-miR-876-5p, hsa-miR-381-3p, hsa-miR-103a-2-5p, hsa-miR-3139, hsa-miR-219a-5p, hsa-miR-371a-3p, hsa-miR-34a-3p, hsa-miR-18b-5p, hsa-miR-6835-3p, hsa-miR-378b, hsa-miR-378d, hsa-miR-526b-3p,
hsa-miR-378f, hsa-miR-106a-3p, hsa-miR-378h, hsa-miR-378c, hsa-miR-28-3p, hsa-miR-296-3p, hsa-miR-378a-5p, hsa-miR-4770, hsa-miR-143-3p, hsa-miR-22-3p, hsa-miR-422a, hsa-miR-93-3p, hsa-miR-4735-5p, hsa-miR-106b-3p, hsa-miR-20b-3p, hsa-miR-3167, hsa-miR-27b-3p, hsa-miR-665, hsa-miR-34c-5p, hsa-miR-378i
